Organism: Homo sapiens
Source: Harmonizome dataset COSMIC Cell Line Gene CNV Profiles
Set type: cell line
Association: gene-cell line associations by copy number variation of gene across cell lines
Measurement: copy number variation by microarray

Low copy number (2):
- LCE1E (late cornified envelope 1E)
- LINGO2 (leucine rich repeat and Ig domain containing 2)

Gene set: HS939-T
